Gene set: Rotavirus A outer capsid spike protein VP4
Species: Homo sapiens
Database: Enrichr library Virus-Host PPI P-HIPSTer 2020
Set type: human proteins that interact, or are predicted to interact, with a virus or viral protein
Resource: http://phipster.org/

Genes (15):
ATM, BRCA1, CD8A, CTNNB1, GRB2, SFN, SRC, STAT1, STAT3, YWHAB, YWHAE, YWHAG, YWHAH, YWHAQ, YWHAZ
